Organism: Homo sapiens
Source: Enrichr library Rummagene signatures
Set type: gene sets mined from supplementary tables of open-access papers
Resource: https://rummagene.com/

Labelled up (1234):
PGGHG, MORC3, GID4, BST2, SLC35B2, MPP3, PLA2G15, MCOLN1, RPS6KL1, KLHL23, TMEM259, ANKRD13D, DEPDC1, MTMR1, TMEM127, HYI, OSBPL1A, UHRF1, UNC119, TMEM214, ZKSCAN8, FAM131A, ERBIN, WDR62, CPLANE1,
SLC35C1, ENO2, ASB9, CYP26C1, PUDP, KIF14, SLC35F2, HIPK2, CLSPN, DRP2, TM7SF2, SRPRA, TMEM106A, GPER1, ATPAF1, BOK, FLNC, MAN2B1, GSTP1, FKBP15, ELOVL7, TULP4, NHSL1, FAM229A, ORC6,
ARL6IP1, SPAST, KIF23, EIF4G1, CERS2, CDCA8, TMED8, LEMD3, GSK3A, ZNF646, PCYOX1, MIGA1, POGLUT1, TM4SF19, CC2D1A, DAGLB, ENPP4, ZFYVE27, FANCI, ADGRE2, GPNMB, TIGD5, POFUT4, SP6, HFE,
EMP2, LZTS3, EIF2AK1, RUSF1, SLC27A2, VANGL2, GPR3, ABCA7, PRKAB1, SETDB2, MFSD8, BPNT2, THEM6, OPTN, KDM8, FBXW10, HDHD3, RCN3, RALGAPA1, SLC38A1, NAPRT, EIF2AK2, TRIM14, MYH15, EXD2,
RAB3IP, CANT1, CDON, SRCAP, ZDHHC16, TMEM192, SLC45A3, MAT2A, PKN1, KMT2A, CDR2, KHK, CGREF1, PGBD2, USP18, YIPF6, GJC1, RTN4RL1, ISG15, CMTM6, TECR, EDNRB, DDX39B, CDKN2D, PLD3,
WBP1L, PRKD3, TMED7, SLC12A4, MYBL1, TMBIM1, TYW1B, SAP130, PIGH, TM9SF4, SLC36A4, KDELR3, KIFC2, NUP62, FRYL, MTCL2, CHAMP1, ZNF280B, PLA2G12A, ARID3A, ARL6IP4, SMC1A, CKAP5, NAP1L4, KIF18B,
NBEAL2, SAMD8, ZDHHC18, NUP210, GPR160, DDAH1, RHBDD3, SLC39A4, VGF, UBE2S, CDCA3, PLK1, FOXRED2, SAMTOR, ZNF23, MMP17, TUBGCP6, TGFB1, ARVCF, SLC41A1, SSH2, KIAA0408, MCTP1, SOAT1, SNTB2,
CA14, HOXA3, BUB1, HYOU1, HNRNPM, LTBR, MYBL2, AMIGO1, ATP6V0C, EVA1B, RBBP6, PLPP5, SYTL4, SNX15, CGN, PCNT, DNASE2, CDAN1, NRROS, XYLT2, CENPT, ACVR1C, SLC7A11, MON1B, KIF1C,
SLC4A2, ATP9A, LRFN1, MGAT2, FOXJ2, CRTAC1, EPHA2, TAOK2, MACF1, GINS1, IFFO1, KLHL21, CPSF1, SLC4A11, FLVCR1, LAMP3, TMOD3, TONSL, STT3A, F11R, TNFRSF10A, SIRT7, TFPT, NPEPL1, TMEM170A,
NCLN, CSPG4, GON4L, POGLUT3, LRP8, SH3PXD2B, CDS1, UCHL3, CCNJ, TRAF3, CHAF1B, PRRC2C, RNFT2, TSKU, INPP5E, CDCA5, NECTIN2, ENTPD6, YIPF2, UNC5CL, CHPF2, SEC22C, SLC20A2, HDAC6, MRI1,
TRPV2, NFKB2, KIF2C, ATP13A3, RIMKLA, DPY19L4, CNNM3, LEPROT, METTL25B, NOMO2, CHTF18, HCFC1, AJM1, PELP1, PIF1, LEMD2, ZNF722, SYDE1, RIGI, GAL3ST4, SAMHD1, MLEC, GJB1, CNTROB, DGCR8,
ARRDC1, EZR, ANP32E, PRDM9, ABHD3, IL17RC, ATXN1L, IQGAP3, TIMP2, TMEM205, DDRGK1, CCPG1, PLK4, SPACA6, OGFRL1, NECAP2, BCL2L2, SLC30A4, PLEKHA6, JRK, WDR6, STRIP2, PSMC3IP, CD70, EMILIN1,
CCDC138, PTPN21, SLC38A7, KDELR2, CCN1, GHDC, SAMD9L, RAC3, DNM3, SLC71A1, SLC26A6, MICB, SLC25A29, SSH3, AP1G2, MED29, EDC4, TMBIM6, SLC33A1, P4HA1, TUT4, ARL8A, CHST6, EFCAB14, FAM219B,
CKAP4, QSOX2, STYK1, FBXL6, MANSC1, GKAP1, NFIB, NXF1, KIF4B, LLGL1, PPP1R9B, SRXN1, SLC27A4, FAM171A2, CD2AP, BRCA2, TLE5, HSDL1, STAT2, DGKQ, LIG1, NHERF2, EPHX1, IL17RD, EP300,
ADGRB2, POMGNT1, SRRT, PDE10A, PIK3CB, ZDHHC8, ABCC1, MELTF, KIF20B, NEDD4, TMEM94, ATP8B2, CENPQ, TET2, AZIN2, DYNC1H1, ONECUT1, GEN1, ASPSCR1, TAOK1, CHST10, DSG2, UHMK1, ZDHHC2, FAM178B,
PRC1, MED14, RNF34, CEP55, PTPRM, ANKLE2, LURAP1L, CDC25A, PIGO, CISD3, HMGB2, SMARCA1, TRIM41, DST, PNPLA6, STAT5B, SGCD, LPIN3, LGALSL, SUOX, IRF7, MICA, LONRF1, HMMR, PRR11,
ABCB8, PIP4K2C, WEE1, HES6, POMT1, SPSB2, SCAF4, NECTIN1, ABCD4, CIP2A, PDPR, COLGALT1, TEX261, VAMP1, CPNE7, MARK2, CMYA5, SKA3, PVR, PACC1, CAPN1, PKD1L2, ZBTB8B, GDPD1, LMNB2,
SGSM2, SLC7A6, MYO9B, SOCS4, PRTG, PARVG, MIGA2, ABCA5, NADSYN1, CCDC86, TNK1, HACL2, ESPL1, TLR2, NUCLEOLIN, KIAA0586, PKMYT1, IRF5, VSIG10, KDSR, TMEM129, ADCY3, DYNC1LI2, TMEM150A, FCHSD1,
H2AX, SGSH, MXD3, ATP6V0B, SRSF11, ATG9A, FKBP11, NFKBIZ, FBXO17, SLC33A2, GBA1, RASSF7, SLC39A13, PLD2, GOLGB1, AGER, ERO1B, TXNIP, GPR180, PROSER1, MDC1, HIRIP3, LSAMP, C1QTNF6, AKTIP,
TMEM33, RPRD2, RIN1, SEC24D, IER5, PATJ, MMGT1, ATAD2, SAMD12, WLS, DNAJC18, SPCS2, CEP128, ZNF679, CAMTA2, FEM1B, AGPAT5, GSDMD, AURKB, HCN3, CENPF, ABCC5, HELZ2, RUFY2, TXLNA,
FAM53B, HOMER3, CX3CL1, SPC25, ADGRE5, SLC8B1, LMBRD2, SLC30A7, CACNA1E, TICAM1, SMG8, B3GALNT1, DENND4B, CENPE, P4HB, FADS2, HECTD3, PORCN, PCNX4, POLE, EMC10, STRN4, TUBA1C, FANCG, FUS,
CLDN1, HS6ST1, SPG7, GJB2, SUN2, PLEKHG4, C1QTNF1, TMED9, ATRX, SPATS2, NCAPH2, E2F7, TRIM11, EXT2, ESYT1, RAVER1, ATL3, FBRS, SPINDOC, GTF3C1, E2F2, BCAP29, CA8, FKBP9, SEC24A,
UBR4, ZDHHC24, CIT, PGBD1, LSR, PISD, PKIA, IQGAP1, CXCL3, MGAT4A, ELMO3, PBDC1, GPAT4, LMF2, CEBPZOS, PAQR3, ARSG, SLC22A23, CD9, RBL1, TTBK2, DTX2, LARGE1, FDX2, ITK,
KIFC1, SUV39H1, DDAH2, DDX12P, KDELR1, ERBB2, MAP4, FZD6, IFI27L2, SNPH, LONP1, UBXN2B, PBXIP1, DIAPH3, PFN2, BRSK2, REEP2, ARGLU1, SH2D5, RC3H2, ADCK2, AFDN, ATP6AP1, RMND5A, MAP3K9,
FSTL1, TCIRG1, SLC39A1, IFI44L, RECQL4, CEP250, PHLDA2, APLP2, TUFT1, STARD10, PTPRF, SAT1, SLC19A2, NFIC, PRAF2, SDC1, EBP, PLOD2, LCAT, PIM1, NOXA1, KIAA1671, TEDC2, CACNB1, CYBA,
SLC2A13, NUP214, CALU, TMEM245, SPRED3, MED25, PMS2, TTLL3, KIAA0319, BTN2A3P, SPAG5, MOAP1, FAM114A1, GRAMD1B, ZNF316, ARFGAP1, WDR54, PLXNA3, PNP, B4GALNT1, GDF15, CCDC136, SCAMP2, CCDC18, RRBP1,
VCL, ASB14, PURA, VEPH1, SAPCD2, ATAD3B, CPT2, COL14A1, KTI12, ARL5B, NXPE3, SLC25A23, SLC22A17, E4F1, APBB3, EMSY, GTPBP3, TRIM56, TNFRSF10C, TMED7-TICAM2, CHPF, CAMK2G, KLC2, HIPK1, MAPK12,
PTPRA, BIRC5, SLCO5A1, DCUN1D2, PNN, TMEM62, TNNT1, SLC1A5, OGFOD3, MCM8, FAM167B, NDOR1, RFT1, LIX1L, ARHGAP29, TMEM201, APH1A, EPB41, MAN2A2, EPSTI1, SUCO, RSAD2, CPSF7, ERO1A, TM9SF3,
C2CD2L, LUC7L3, PPP1R12C, SLC52A2, ABL2, IL17RA, SMO, CAD, STAG3, ATF5, IFITM2, SAMD10, FAM234B, AK4P3, MAN2C1, H1-0, SIMC1, AOC2, PLP2, RTN3, NOMO1, SGO1, MED17, TUB, MEGF8,
ALDH18A1, PCNX3, CHST14, CDT1, SLC35A3, WAC, MCFD2, PKD1, AKAP1, STARD9, PPP1R10, ABCA3, UBXN4, ARHGAP33, PKN3, MYO19, USP41P, HACD2, CUL9, SLC39A14, SLC1A1, GLMP, CERS1, IFFO2, ATN1,
PASK, MRC2, TRAM1, STK26, TTYH2, DIPK2A, SCN9A, GRK2, KIAA2013, MIA3, PRRC2A, CHD8, PGM3, G6PC3, DESI1, CDC20, MAD2L1, MR1, TOP2A, LMAN1, NUMBL, ABCB6, PPP1R26, MYO6, ARHGAP11A,
ZWINT, PKLR, LY96, FAM219A, STIMATE, TEDC1, SNX27, MLLT6, RTTN, CLCC1, PAQR4, ARFGEF3, SAC3D1, SLC68A1, AIF1L, SPOPL, MANEAL, MINDY2, KIFBP, ZFP82, LRFN4, ZDHHC21, MICALL1, PM20D2, HAGH,
PSEN1, HEMK1, PRDX3, LRAT, LPCAT4, DNAJB4, OCLN, RACGAP1, STING1, RDH11, ZC3HAV1L, TMEM237, BAX, RHPN1, TROAP, TWSG1, HDAC10, CDC42BPG, SGCB, CRELD1, ADAM15, STOX1, DHCR24, SGMS2, GORASP2,
KIRREL1, SLAMF7, SNORC, GLB1, IGSF11, PLS1, POLG, PILRB, STRADB, NUS1, B4GALT1, STXBP2, TNPO2, RNF167, OOSP1, PTPN23, SNX33, LAMA3, RPN1, DGAT1, IFI27, CC2D1B, ALG10B, EMC9, RTL8A,
MRPL38, ADCK5, NLGN2, PIGZ, MBOAT7, ZDHHC17, CITED1, ALDH1B1, SLC38A9, IL11RA, B4GAT1, FZD5, GMPPB, NOMO3, HHEX, PIEZO1, UPF1, HSF4, TRIM13, SLC12A9, CIZ1, YY1AP1, EPS8L1, GOLGA1, TMEM161A,
ZDBF2, GTSE1, B3GAT3, TNFRSF10B, CENPI, ZNF880, LMBR1, B3GNT9, MMS22L, LARP1, SLC38A12, TAB3, PRRC2B, TYW1, CYP4F2, RFNG, BEST1, TMEM44, CREBZF, NDFIP1, CYP4F12, FBXO43, TRAPPC9, RMDN3, CMPK2,
ATRN, SLC9D1, RAB8B, FBXW10B, SRRM2, SEC22B, CHST5, HECTD4, TICRR, TRIM2, RBSN, KIF15, HSBP1L1, SPDYA, ALG10, MSN, SMC4, GLG1, GPC2, KHDC4, TERT, SUN1, RANGAP1, ARHGAP39, SLC31A1,
SAPCD1, SLC26A11, CLEC11A, KLHL17, TNFRSF12A, KIF22, FUBP1, MCOLN3, CCDC188, CLU, ZNF506, NT5DC2, FIGNL1, KNL1, TNFRSF10D, CYP4F11, PPP1R13B, KIF11, DOLPP1, TNFRSF14, ATAD3C, LOXL2, PNMA2, ATXN2L, SASS6,
C2CD2, LSS, LRRC8E, ANO8, CENPB, POLR3H, GALNT7, TRPM7, SLC35B4, RGS12, CORO7, AGRN, NECAB2, LAMA1, TMEM144, RIPOR1, PRDM7, TMEM268, SLC29A1, SH3BP2, LRIG2, CNNM1, SGPP1, CRYBG3, PIK3AP1,
BTN2A2, PRKAA2, POFUT1, MOSMO, UPF3B, PTBP1, FOXM1, CRTAP, LATS1, GCN1, LAMP1, PANX2, RTN4, TMEM115, DMPK, SIGMAR1, FPGS, NAA16, EPHB4, STXBP1, COL19A1, CHST9, TSPAN10, ANKEF1, RNASET2,
BRI3BP, CAVIN1, SACK1G, DNM2, IFITM3, NCAPD3, SEC61A1, AIG1, CDH3, TMEM65, MAP3K14, RMND5B, UNC93B1, IGHMBP2, SEC62, BICD1, GOLGA3, CERCAM, SNX25, DVL3, IGFBP6, EXOC6, TTC28, SIAE, TAPBP,
TAF1C, NOL12, IFI27L1, TPX2, PYGB, CCDC134, CTC1, PRR12, DDX11L8, CYTH2, ZBTB39, CASP6, AGPAT1, BTAF1, FANCA, NCSTN, REEP4, BCAP31, DPH7, ZNF486, POU4F1, WDR24, IRF9, TYK2, TP73,
HNRNPA2B1, EIF5B, ECT2, POGZ, DLL3, XRCC3, TMED2, FAM169A, SETD1B, ARRB2, FZD4, SVIP, MAGED1, SLC37A3, ANKRD28, OASL, LRP5, MEN1, PATZ1, MCUB, SLC38A10, RTL8C, UBE4A, TGOLN2, TRIM65,
CCL5, ZNF445, ZBTB12, EFL1, RSKR, ANKS3, RAD54L, NUCB2, AK4, PROM1, CISH, PNPO, PPOX, IKZF4, KRTCAP2, SCARF2, CXCL2, DNAJC10, KCNK13, FBXO34, NFKBIB, PERP, NSD2, SLC43A3, TAP1,
CDCA2, ZNF142, TAF15, AKAP8, SERINC3, CXCL1, LRRC45, ASPM, TRAIP, MLKL, H1-10, TMEM102, TTF2, BUB1B, WDR47, WDR91, ACER3, DEGS1, SLC37A4, GARRE1, CAMK1, ADAM9, TXNDC11, FARP2, TXNRD2,
PLEKHM1, EPHA5, HGSNAT, RDM1, ZDHHC9, FLYWCH1, ARPIN, TMEM200B, DIAPH1, POU6F1, CREB3L2, COCH, MIEF2, KIF4A, POLD1, TRIM16, RTL8B, MAPK7, BLTP1, CES2, RAB11FIP3, EPB41L5, AGPAT2, ACADS, HIRA,
DIXDC1, SLC6A15, SLC52A1, PPM1K, DPP7, NIPA1, SYT11, GK5, FKBP14, ADAM22, GRIPAP1, OAS3, DDX11, TTC14, PRSS53, JDP2, ATP13A2, PRXL2B, OSGIN1, ATP11C, CTNS, KRABD5, NUP188, MAN2B2, CCDC150,
SYNGR2, PHF12, BTG3, ATP13A1, TRIM25, HEXIM1, CTBP1, REV3L, FMNL1, TMEM41A, NEMP1, TMED4, MKI67, GIGYF1, INPP5F, TTC13, STIL, LLGL2, CENPO, FER, RAP2B, DHRS13, TOP3B, NHERF1, ZNF735,
SRSF4, MAP7D2, ADCY9, BTN2A1, SGMS1, CYFIP2, ATAD3A, GALT, ZNF22, KCTD20, GNPTG, C1RL, DIDO1, TBL2, SLC4A3, SPTAN1, FEN1, TOR3A, WDR44, COL4A3, NLGN1, ADGRV1, PYGO1, LIME1, SELENOI,
FAM171B, TRIM16L, SEC61A2, FKRP, KCNJ2, PRKRIP1, FCMR, RABAC1, SLC46A1

Gene set: PMC10073109-41467 2023 36967 MOESM4 ESM.xlsx-VENN-RNAseq-up
Study: PMC10073109
